# TG(22:1(13Z)/20:4(8Z,11Z,14Z,17Z)/20:2n6)

Organism: Homo sapiens
Source: Harmonizome dataset HMDB Metabolites of Enzymes
Set type: metabolite
Association: protein-metabolite associations by manual literature curation
Measurement: association by literature curation

Genes (34):
- APOA1 (apolipoprotein A1)
- APOA4 (apolipoprotein A4)
- APOA5 (apolipoprotein A5)
- APOB (apolipoprotein B)
- APOC3 (apolipoprotein C3)
- APOE (apolipoprotein E)
- CD36 (CD36 molecule (CD36 blood group))
- CEL (carboxyl ester lipase)
- CES1 (carboxylesterase 1)
- CETP (cholesteryl ester transfer protein)
- CPT1A (carnitine palmitoyltransferase 1A)
- CPT1B (carnitine palmitoyltransferase 1B)
- CPT2 (carnitine palmitoyltransferase 2)
- DGAT1 (diacylglycerol O-acyltransferase 1)
- DGAT2 (diacylglycerol O-acyltransferase 2)
- LIPA (lipase A, lysosomal acid type)
- LIPC (lipase C, hepatic type)
- LIPE (lipase E, hormone sensitive type)
- LIPF (lipase F, gastric type)
- LIPG (lipase G, endothelial type)
- LPL (lipoprotein lipase)
- MGLL (monoglyceride lipase)
- MOGAT1 (monoacylglycerol O-acyltransferase 1)
- MOGAT2 (monoacylglycerol O-acyltransferase 2)
- MOGAT3 (monoacylglycerol O-acyltransferase 3)
- MTTP (microsomal triglyceride transfer protein)
- P4HB (prolyl 4-hydroxylase subunit beta)
- PLB1 (phospholipase B1)
- PNLIP (pancreatic lipase)
- PNLIPRP1 (pancreatic lipase related protein 1)
- PNLIPRP2 (pancreatic lipase related protein 2 (gene/pseudogene))
- PNPLA3 (patatin like domain 3, 1-acylglycerol-3-phosphate O-acyltransferase)
- PNPLA4 (patatin like domain 4, phospholipase and triacylglycerol lipase)
- SLC27A1 (solute carrier family 27 member 1)

Link: http://www.hmdb.ca/metabolites/HMDB51837
